Signaling By NOTCH
Homo sapiens, Enrichr library Reactome Pathways 2024

Set type: genes taking part in a curated pathway
Resource: https://reactome.org/download-data

Genes (209):
ACTA2, ADAM10, ADAM17, ADRM1, AGO1, AGO2, AGO3, AGO4, AKT1, APH1A, APH1B, ARRB1, ARRB2, ATP2A1, ATP2A2, ATP2A3, B4GALT1, CCNC, CCND1, CDK8, CNTN1, CREB1, CREBBP, CUL1, DLGAP5,
DLK1, DLL1, DLL4, DNER, DTX1, DTX2, DTX4, E2F1, E2F3, EGF, EGFR, ELF3, EP300, FABP7, FBXW7, FCER2, FLT4, FURIN, GZMB, H2AB1, H2AC14, H2AC18, H2AC20, H2AC4, H2AC6,
H2AC7, H2AJ, H2AX, H2AZ2, H2BC1, H2BC11, H2BC12, H2BC12L, H2BC13, H2BC14, H2BC15, H2BC17, H2BC21, H2BC26, H2BC3, H2BC4, H2BC5, H2BC9, H3-3A, H3C15, H3C8, H4C1, HDAC1, HDAC10, HDAC11,
HDAC2, HDAC3, HDAC4, HDAC5, HDAC6, HDAC7, HDAC8, HDAC9, HES1, HES5, HEY1, HEY2, HEYL, HIF1A, IKZF1, ITCH, JAG1, JAG2, JUN, KAT2A, KAT2B, LFNG, MAML1, MAML2, MAML3,
MAMLD1, MDK, MFNG, MIB1, MIB2, MIR150, MIR181C, MIR200B, MIR200C, MIR206, MIR302A, MIR34A, MIR34B, MIR34C, MIR449A, MIR449B, MIR449C, MOV10, MYC, NBEA, NCOR1, NCOR2, NCSTN, NEURL1, NEURL1B,
NOTCH1, NOTCH2, NOTCH2NLA, NOTCH2NLB, NOTCH2NLC, NOTCH3, NOTCH4, NUMB, PBX1, PLXND1, POFUT1, POGLUT1, PRKCI, PSEN1, PSEN2, PSENEN, PSMA1, PSMA2, PSMA3, PSMA4, PSMA5, PSMA6, PSMA7, PSMB1, PSMB2,
PSMB3, PSMB4, PSMB5, PSMB6, PSMB7, PSMC1, PSMC2, PSMC3, PSMC4, PSMC5, PSMC6, PSMD1, PSMD11, PSMD12, PSMD13, PSMD14, PSMD2, PSMD3, PSMD6, PSMD7, PSMD8, PTCRA, RAB6A, RBPJ, RBX1,
RFNG, RPS27A, RUNX1, SEL1L, SEM1, SIRT6, SKP1, SMAD3, SNW1, ST3GAL3, ST3GAL4, ST3GAL6, STAT1, TACC3, TBL1X, TBL1XR1, TFDP1, TFDP2, TLE1, TLE2, TLE3, TLE4, TMED2, TNRC6A, TNRC6B,
TNRC6C, TP53, UBA52, UBB, UBC, WWC1, WWP2, YBX1, YWHAZ
